GO term: chromatin-protein adaptor activity
Species: Candidozyma auris
Database: Gene Ontology annotations
Description: An adaptor activity that brings together a protein and a region of the chromatin, such as a nucleosome, to establish or maintain the chromatin localization of the protein, or the complex to which it belongs.
Identifier: GO:0140463
Synonyms: chromatin adaptor; chromatin adaptor activity; chromatin receptor; chromatin-protein adaptor; protein-chromatin adaptor activity
Parent terms: is a protein-macromolecule adaptor activity
Child terms with annotated genes: histone reader activity (1)
Aspect: molecular function
Evidence codes: IEA electronic annotation

Genes annotated directly (3):
- B9J08_002072: enables, IEA
- B9J08_003368: enables, IEA
- B9J08_005144: enables, IEA

Further genes annotated to more specific terms (1):
BLM3
